Structure: vein
Species: Mus musculus
Database: Alliance of Genome Resources curated wild-type expression
Identifier: EMAPA:35906
Parent terms: is a venous blood vessel
Child terms with annotated genes: primary head vein (10); vitelline vein embryonic part (2); cardinal vein (79); subcardinal vein (3); mesenteric vein (4); portal vein (13); subclavian vein (4); femoral vein (2); hemiazygos vein (3); hepatico-cardiac vein (2); spinal vein (1); jugular vein (5); pulmonary vein (18); intercostal vein (3); hepatic vein (7); intersegmental vein (3); renal vein (12); vein smooth muscle (2); vein tunica intima (6); vein tunica media (2); cardiac vein (3); retinal vein (2); saphenous vein (1); marginal vein of limb (6)
Aspect: anatomical structure

Genes expressed here (18):
- Tagln2 (transgelin 2): (TS28, immunohistochemistry) PMID:12049783
- Gata6 (GATA binding protein 6): (TS26, RNA in situ) PMID:9119112
- Fzd2 (frizzled class receptor 2): (TS16, RNA in situ) PMID:11303904
- S100a4 (S100 calcium binding protein A4): (TS21, RNA in situ) PMID:7615639
- Acvrl1 (activin A receptor, type II-like 1): (TS28, knock-in reporter) PMID:12970115
- Ccn2 (cellular communication network factor 2): (TS20, RNA in situ) PMID:12712324
- Ephb4 (Eph receptor B4): (TS23, knock-in reporter) PMID:23649798; (TS14, immunohistochemistry) PMID:16678147; 2 more
- Ephb1 (Eph receptor B1): (TS23, immunohistochemistry) PMID:23649798
- Atp2a2 (ATPase, Ca++ transporting, cardiac muscle, slow twitch 2): (TS19, immunohistochemistry) PMID:12629673; (TS21, immunohistochemistry) PMID:12629673; 1 more
- Myocd (myocardin): (TS28, knock-in reporter) PMID:25174608
- Kdr (kinase insert domain protein receptor): (TS20, RNA in situ) PMID:8423988
- Pecam1 (platelet/endothelial cell adhesion molecule 1): (TS14, immunohistochemistry) PMID:16678147; (TS21, immunohistochemistry) PMID:24764452
- Plpp1 (phospholipid phosphatase 1): (TS25, RNA in situ) PMID:19389629
- Vegfa (vascular endothelial growth factor A): (TS14, RNA in situ) PMID:16678147
- Acta2 (actin alpha 2, smooth muscle, aorta): (TS19, immunohistochemistry) PMID:12629673; (TS21, immunohistochemistry) PMID:12629673; 1 more
- Arid3b (AT-rich interaction domain 3B): (TS19, RNA in situ) PMID:25336743; (TS20, RNA in situ) PMID:25336743
- Nr2f2 (nuclear receptor subfamily 2, group F, member 2): (TS14, immunohistochemistry) PMID:16678147
- Spry4 (sprouty RTK signaling antagonist 4): (TS21, knock-in reporter) PMID:29964027

Further genes annotated to more specific terms (130):
Aldh1a2 Sh3bgr Srf Osr1 Tgfb1 Epas1 Procr Cryab Adamts1 Atp1a1 Bmpr1b Dcn Rdh5 Cep164 Myl1 Flna Hspg2 Timp2 Bst1 Pitx2 Foxo1 Myh6 Vwf Kcnh2 Ecscr
Vegfb Cd200 Cd34 Nfatc1 Icam1 Myl7 Myl4 Ntrk3 Cyp26b1 Adamts9 Fras1 Cd2ap Igf2r Smad1 Cldn6 Myzap Smad9 Ociad1 Igfbp3 Ptprm Adgrg6 Tek Nrarp Il3 Eln
Dll1 Cd248 Vsnl1 Jag1 Ets1 Epha4 Cdh5 Rasip1 Tll1 Igf1 Gpx3 Notch4 Adam8 Ptprc Edn1 Angpt2 Abcc6 Hcn4 Dip2a Nrp2 Mmp17 Erg Mycn Kcnj8 Sco1
Emcn Ccbe1 Egfl7 Foxc1 Aplnr Smad5 Pdcd10 Crip2 Ccm2 Prox1 Krit1 Cited4 Notch1 Adgrf5 Tgfb1i1 Sox17 Skil Actc1 Ccm2l Pdpn Rassf9 Tbx18 Tagln Isl1 Prrx1
Popdc2 Efna1 Cxcl12 Dnmt3b Atp1b1 Hand2 Igfbp2 Thbd Cpm Tie1 Ptprb Mfge8 Anxa3 Mgp Myh11 Vegfd Lyve1 Eng Dach1 Igf2 Pcsk5 Flt4 Ttn Gata2 Foxc2
Lrfn4 Pald1 Ippk Igf1r Efnb2
